Organism: Homo sapiens
Source: Harmonizome dataset GeneRIF Biological Term Annotations
Set type: biological term
Association: gene-biological term associations from literature-supported statements describing functions of genes
Measurement: association by literature curation

Genes (35):
- SAAL1 (serum amyloid A like 1)
- IL17A (interleukin 17A)
- CALCRL (calcitonin receptor like receptor)
- PEBP1 (phosphatidylethanolamine binding protein 1)
- NR1H3 (nuclear receptor subfamily 1 group H member 3)
- S1PR3 (sphingosine-1-phosphate receptor 3)
- LPAR1 (lysophosphatidic acid receptor 1)
- PIK3CD (phosphatidylinositol-4,5-bisphosphate 3-kinase catalytic subunit delta)
- IL6 (interleukin 6)
- PLA2G2A (phospholipase A2 group IIA)
- CASC3 (CASC3 exon junction complex subunit)
- AHR (aryl hydrocarbon receptor)
- TNFSF11 (TNF superfamily member 11)
- ANGPT2 (angiopoietin 2)
- CXCL10 (C-X-C motif chemokine ligand 10)
- BAX (BCL2 associated X, apoptosis regulator)
- BCL2 (BCL2 apoptosis regulator)
- ANGPT1 (angiopoietin 1)
- CXCR4 (C-X-C motif chemokine receptor 4)
- CXCR3 (C-X-C motif chemokine receptor 3)
- PTGS2 (prostaglandin-endoperoxide synthase 2)
- MMP2 (matrix metallopeptidase 2)
- TNF (tumor necrosis factor)
- MAP3K7 (mitogen-activated protein kinase kinase kinase 7)
- S1PR1 (sphingosine-1-phosphate receptor 1)
- CCL13 (C-C motif chemokine ligand 13)
- FAS (Fas cell surface death receptor)
- NRP1 (neuropilin 1)
- ADM (adrenomedullin)
- SAA1 (serum amyloid A1)
- LPAR3 (lysophosphatidic acid receptor 3)
- HSPA5 (heat shock protein family A (Hsp70) member 5)
- TEK (TEK receptor tyrosine kinase)
- CDH11 (cadherin 11)
- FPR2 (formyl peptide receptor 2)

Set: synoviocyte
Located in the synovial membrane, there are two types. Type A cells are more numerous, have phagocytic characteristics and produce degradative enzymes. Type B cells produce synovial fluid, which lubricates the joint and nurtures nourishes the articular cartilage. (BRENDA Tissue and Enzyme Source Ontology, BTO_0003742)
